Gene list: MTNR1B
Species: Homo sapiens
Database: Harmonizome dataset Pathway Commons Protein-Protein Interactions
Description: melatonin receptor 1B. This gene encodes one of two high affinity forms of a receptor for melatonin, the primary hormone secreted by the pineal gland. This gene product is an integral membrane protein that is a G-protein coupled, 7-transmembrane receptor. It is found primarily in the retina and brain although this detection requires RT-PCR. It is thought to participate in light-dependent functions in the retina and may be involved in the neurobiological effects of melatonin. [provided by RefSeq, Jul 2008] (NCBI Entrez Gene Database, 4544)
Link: http://www.ncbi.nlm.nih.gov/gene/4544
Set type: interacting protein
Association: protein-protein associations from low-throughput or high-throughput protein-protein interaction data
Measurement: association by data aggregation

Genes (22):
CANX, COPA, CTNND1, FLNA, GNAI1, GNAI2, GNAI3, GNB1, GNB2, GNB4, GPR50, HNRNPA0, HSPA5, IRS4, ITM2C, MTNR1A, PDIA6, PI4KA, PPM1G, RGS20, VPS35, YWHAQ
